Organism: Saccharomyces cerevisiae S288C
Source: Gene Ontology annotations
Aspect: cellular component
Evidence codes: IMP mutant phenotype

Genes annotated directly (1):
- NUP170 (Nup170p): is active in, IMP PMID:23452847

GO term: chromosome, subtelomeric region
A region of the chromosome, adjacent to the telomere (on the centromeric side) that contains repetitive DNA and sometimes genes. This region is usually heterochromatin.
Identifier: GO:0099115
Synonyms: subtelomere
Parent terms: is a chromosome, telomeric region
